Signature: StemCell_Mishra08_289genes
Species: Homo sapiens
Database: GeneSigDB
Description: Table 1. Top 10 pathways enriched in genes induced by the TCM-treated hMSCs for 30 d
Tissue: Stem Cell
Study organism: Human
Platform: affy_U133Plus2
Source paper: PMID 18519693, Table11

Genes (183):
COL6A1, LIF, DAXX, CACYBP, ABI2, PPP1CC, COL6A3, FZD9, RIPK1, CCNB1, MCM6, NRP1, DUSP5, PPP2CA, CDK5, NFAT5, PCNA, PTTG1, PPP1CA, PSEN1, PRKAG2, PLXNA2, TUBB4B, ARHGAP35, PLCB1,
PAK3, BUB3, ITGB7, TNFSF18, PPP3CB, IRS4, PYGB, DFFA, TGFB1, MAPK1, CSNK2A1, CACNG6, UNC5B, MKNK2, PAK2, TNFRSF12A, COL5A3, EIF4EBP1, BCL2, DIAPH1, PXN, RRAS2, GUCY1B1, IRS1, NFKB2,
SMAD3, ABLIM1, CSF1, PKM, LIMK1, ARPC2, GNAI3, SMAD4, RPS6KA3, IL18R1, CSNK2B, SPP1, FZD8, MAD2L2, IQGAP3, PRKAB1, DUSP6, ITPR2, CSNK1A1, CDK6, CSNK1E, BUB1B, COL6A2, ITGA7, BMPR2,
PRLR, PAK1, GNAS, ITGA2, TNFRSF10D, BDKRB1, PFN1, ATF4, WNT2, YWHAZ, CDC16, WNT5A, MAP3K4, EXOC7, RAC1, PIK3R5, DKK2, NFKB1, CSK, RPS6, NRAS, YWHAB, TNFRSF10B, TP53, WASL,
HSPA8, ADCY3, CCNH, TLN2, CCL7, GNA13, PLXNA1, VASP, ANAPC7, FAS, NCKAP1, RUVBL1, CCND2, LAMB1, CDKN1A, GADD45A, WNT8B, PRKDC, SSH1, ITGAV, TBL1XR1, FOS, CDC23, CASP1, BRAF,
TIAM1, MDM2, STMN1, DUSP14, CDC25B, DAAM2, LRRC4C, CRK, CLCF1, FZD3, PDGFC, GSN, CDK4, SEMA4F, IL6ST, PCK2, ACVR1, TNFSF9, TNC, RASA1, CASP7, IKBKB, HDAC2, CALM2, CAPN2,
ITGA3, PDGFRB, YWHAQ, TNFSF15, ARPC5, CCL2, CYCS, IRAK3, CSNK1G1, IL1RAP, CFL1, RBL1, TNFRSF10A, CALM1, FGFR1, SOCS6, ANAPC1, TUBB, SEMA3A, CD40, MCM3, BDKRB2, JUN, MAP4K4, CDC27,
JUND, ACVR2A, TNFSF4, PRKAR2A, FYN, BAIAP2, MCM2, IBSP
